Gene list: Entorhinal area, lateral part, layer 1
Species: Mus musculus
Database: Enrichr library Allen Brain Atlas
Set type: genes expressed above or below the brain average in a brain structure
Resource: http://www.brain-map.org/

Up-regulated or higher (301):
Ltf, Ppox, Scn4a, Elmod2, Plbd1, Castor1, Ntsr1, Fgf6, TAS2R40, Sp7, Gopc, Ccdc182, Prrx1, Phf23, Sectm1b, Ets1, Kif2b, Unc5d, Timd4, Dio3, Tnxb, Epha3, C16ORF96, Xkr8, Ppm1d,
Ifngr1, Dok2, Rab27a, Cep152, Fgl1, Il16, Lat2, Astl, Fgd2, Cnga4, Sox6, Haus4, Ly96, Fuca2, Ankrd7, Dars2, Hax1, Lhfpl1, Slc44a3, Sox18, Als2, Dct, Kif15, Socs6, APOBEC3B,
Erf, Rab39a, Zbtb7b, Tmem245, Pla2g4b, Ing2, Slc38a7, E2f2, Mmp3, Slc22a14, Foxd3, Gmip, Tjp2, Il2rg, Shmt1, Prss22, Cxcr5, Zfp82, B3galt4, Adcy6, Kif27, Tram2, Slc16a14, Ypel1, Srpx,
Zbtb40, Mms19, Tmc6, Asf1b, Fam53a, Tmem38a, Gcc2, Rp2, ZNF648, Susd3, Samd4b, Eml6, Gdf10, C12ORF42, Neil1, Gpc3, Fsd2, Slc17a4, Foxg1, Mpl, Etfdh, Hsd3b7, Lhx2, Cldn6, Il4ra,
Rhbdf1, Metrnl, Hacd1, Spdef, Dsc3, Cd44, Fshb, Trpc5, Hnf4a, Tmem177, Rtel1, Stn1, Cavin2, Sucnr1, Plcxd3, Podnl1, Ccdc137, Calhm4, Zfp346, Traf7, Med24, Cln6, Mob1a, Mdfic, Crem,
ZNF449, Irgc, Wdsub1, Atg10, Osgin2, Cimap1d, Arhgap17, Wdr18, Krt79, Eps8l3, Abhd16b, Mcrip2, Prkaa2, Rab43, Angpt2, Rspo2, Ubl4b, Vamp4, C8ORF37, Stx11, Vma22, Cep72, Mtfp1, Naga, Pon2,
Slc34a2, Sall1, Abca8b, Dap, Siglece, Sstr1, Aadac, Ptrh2, Trps1, C1ORF100, Dnajb12, Twist2, Rpusd4, Thra, H13, Mtmr10, Lmx1b, Bcdin3d, Pde4b, Pax9, Dmwd, C11ORF86, Clrn3, Tnni3, Lim2,
Acvr2a, Kcnn4, Mreg, Ckap2, Slc52a2, Ffar2, Senp8, Btn1a1, Nfu1, Llgl2, Wipf1, Sec16a, Pdk1, Twsg1, Gpc4, Ube2q1, Btla, Pard3b, Ccdc148, Gck, Lgr5, Ptpn23, Gpr45, TCTE3, Crtap,
Fbxl9, Zc3h12a, Nrtn, Tgfb3, Shh, Emcn, Pals1, Hsd3b1, Gli3, Arid5a, Htr4, Cnga2, Cenpb, Slc2a4, Lap3, Gstk1, Pcdhb14, Slc26a2, C1ORF74, Snx12, Ldb2, F3, Kansl1l, Apex1, Tmem247,
C4ORF19, Il2rb, Nfil3, Tmem165, Prlhr, Mdk, Slc12a7, Nle1, Lima1, Msc, Cbln3, Spag11b, Cercam, Prkcz, Mdc1, Terf1, Dcbld1, Dr1, Yipf2, Barx2, Trim24, Ttc24, Pde11a, Rpl3l, Gstm2,
Slc25a32, Pcbd2, Mep1a, Dcn, Chrd, G2e3, A1cf, Bcl2l11, Cetn3, Spryd4, Mucl3, Zfp277, Utp14a, Pik3ap1, Lix1, Pfkfb2, Pigw, Agtr1a, Fem1a, Nans, Kpnb1, Mpg, Hacd4, Sec22a, Pou2af3,
Ptpn14, Adamts12, Nudt21, Foxb1, Nol11, Pxmp2, Letm2, Ess2, Rxrb, Gpr61, Grin3b, Rab4b, Galm, Cbx3, Cox16, Tmlhe, C4ORF26, Exph5, Grpr, Aspn, Timm17b, Ntf3, Cdca2, Gnpnat1, Trim25,
Mapk14

Down-regulated or lower (300):
Cd82 Plekhg3 Psmg1 C11ORF65 Slc27a4 Dok1 Extl2 Spag4 Sin3b Anapc5 Nob1 Alms1 Ddx19b Fnbp1 Pgk1 Rab31 Ttc1 Spag7 Nrip2 Grina Sox10 Xkr9 Copa Bcan Kctd10
Csrp1 Amd1 Arhgef1 Osbpl9 Chchd2 Cap1 Plod1 Podxl2 Cryab Tsr2 Rnd2 Ckap5 Recql5 Srp72 Rspo1 Paip2 Cox4i1 Or6f1 Huwe1 Pnma3 Col12a1 Rhobtb3 Immt Hspe1 Sucla2
Pitx1 Prim1 Ezr Psma6 Mbnl1 Vat1 Klf2 Aspm Bicra Ube2z Capzb Asb1 Mapre3 Aldoa Phlpp1 Mrfap1 Ube2e2 Tmem59 Actr1a Eif4a2 Tmbim1 Rpl37a Klhl29 Otop3 Mast1
Naxd Hoxd9 Mrpl20 Rpl4 Tspyl4 Habp4 Gadd45a Cdc37l1 Rnf112 Abhd4 Lims2 Ckb Lpar1 Psmb7 CLCA4 Eef2kmt Mon1b Arl3 Nova1 Tpt1 Aplp2 Nefl Taldo1 Macroh2a2 Pip4p2
Kif13a Csf1 Mocs2 Fcamr Plin4 Trpm7 Cenpf Tecr Pex6 Rpl6 Esd Ubp1 Mbp Eprs1 Arl2bp Ccdc6 Mid2 Ppp1r18 H2bc4 Sirt2 Rps10 Tprg1l Daam1 Mns1 Slc44a1
Serinc3 Smarcal1 Tmx2 Anxa5 Shank2 Rcan2 Ghitm Neu3 Dpp6 Hirip3 Nog Pold1 Eif3e Rpl24 Awat2 Plp1 Smg7 Ly6e Rufy2 Wrnip1 Cpsf1 Kcnj10 Slc10a6 Trip4 Samhd1
Banf1 Fryl Arhgap21 Lrrtm2 Slc4a3 Arrdc5 Dynlt3 Clcf1 Dnajc18 Tor1aip2 Phactr4 C14ORF119 Dnmt1 Mllt11 Nt5c3 Enpp5 Dync1h1 Jak3 Sat1 Gga2 Klf15 Tle5 Tm7sf3 Lingo4 Klc1
Ttyh2 Lin7c Stoml2 Lgmn Sf3b2 Gng3 Pnn Rps14 Atp5pb Pdss1 Scg2 Rbm5 Sos1 Atpaf2 Ppa1 Rhpn2 Enpep Mrps15 Agbl1 Prkar2b Zfhx4 Chmp2a Actr10 Snx3 Pnma8b
Atp1b3 Col11a2 Lcor Prom1 Plcl1 Cst3 Ormdl1 Slc43a3 Cycs Etnk1 Thy1 Lpin1 Itm2a Leprotl1 Rpl5 Klk6 Phb2 ZNF23 Rnf103 Sv2a Upk3b Rpl8 Ctsd ZNF3 Pdhb
Dclre1b Flywch2 Clec10a Arl6ip1 Thap4 Clic4 Foxo3 Pcyt2 Chat Septin4 Kidins220 Cryzl1 Flt1 Lgi3 Rad21 Plcb4 Tspan7 Cct3 Acsl5 Dennd5a Uck2 Glul Ccl11 Opalin Ddr1
Ctrl Magee1 Gstp1 C14ORF166 Golgb1 Psat1 Helb Itpk1 Sufu Glyr1 Rpl7a Ednra FAM127A Ldb1 Sod1 Snx14 Trnt1 Psen1 Imp3 Phactr3 Cops5 Rpl13a Aspa Hspa5 Map2k7
Zmym5 Uhmk1 Plp2 Pink1 Pfdn5 Arhgef10l Rpl14 Bmf Acvr2b Mog Cops3 Nsg1 Tagln3 Nfasc Begain Clec14a Mobp Vwf Tnfaip6 Usp54 Cab39 Rpl19 Bbc3 Clptm1 Flvcr2
